# Aggressive Angiomyxoma

Organism: Homo sapiens
Source: Harmonizome dataset DisGeNET Gene-Disease Associations
Set type: disease
Association: gene-disease associations curated from genetic association studies
Measurement: genetic association by data aggregation from genome-wide association and other genetic association studies

Genes (9):
ACTB, CD34, CD6, CYP19A1, HMGA2, PACC1, PGR, VIM, YAP1

Link: https://www.disgenet.org/browser/0/1/0/C1306242
